Phenotype: abnormal oligodendrocyte morphology
Species: Mus musculus
Database: Mouse Genome Informatics, Mammalian Phenotype annotations of single-gene genotypes
Description: any structural anomaly of the neuroglia of the central nervous system that form the insulating myelin sheath of axons in the CNS
Identifier: MP:0000953
Synonyms: abnormal oligodendroglial cell morphology; abnormal oligoglial cell morphology
Parent terms: is a abnormal CNS glial cell morphology
Child terms with annotated genes: decreased oligodendrocyte number (22); increased oligodendrocyte number (10)

Genes whose perturbation gives this phenotype (27):
- Plxna1 (plexin A1): Plxna1<tm1Tmj>/Plxna1<tm1Tmj> PMID:17145500
- Plp1 (proteolipid protein (myelin) 1): Plp1<jp>/Y PMID:1206429; Plp1<tm1Wst>/Plp1<tm1Wst> PMID:7526402; Plp1<tm1Wst>/Plp1<+> PMID:7526402; 5 more
- Galc (galactosylceramidase): Galc<twi>/Galc<twi> PMID:21389217; Galc<twi>/Galc<twi> PMID:10374755
- 2310061I04Rik (RIKEN cDNA 2310061I04 gene): 2310061I04Rik<m1Ifd>/2310061I04Rik<m1Ifd> PMID:39631040
- Mbp (myelin basic protein): Mbp<tm1Atc>/Mbp<tm1Atc> PMID:16049176
- L2hgdh (L-2-hydroxyglutarate dehydrogenase): L2hgdh<Gt(DC0625)Wtsi>/L2hgdh<Gt(DC0625)Wtsi> PMID:25763823
- Ireb2 (iron responsive element binding protein 2): Ireb2<tm1.1Eal>/Ireb2<tm1.1Eal> PMID:24896637
- Olig1 (oligodendrocyte transcription factor 1): Olig1<tm1(cre)Rth>/Olig1<tm1(cre)Rth> PMID:11955448; Olig1<tm1Wdr>/Olig1<tm1Wdr> PMID:24423059
- Qki (quaking, KH domain containing RNA binding): Qki<e5>/Qki<e5> PMID:16245024
- 9630013A20Rik (RIKEN cDNA 9630013A20 gene): 9630013A20Rik<em1Qrlu>/9630013A20Rik<em1Qrlu> PMID:28041882
- Tyrobp (TYRO protein tyrosine kinase binding protein): Tyrobp<tm1Ttk>/Tyrobp<tm1Ttk> PMID:12569157
- Pycr2 (pyrroline-5-carboxylate reductase family, member 2): Pycr2<tm1.1Brre>/Pycr2<tm1.1Brre> PMID:32330411
- Ptprz1 (protein tyrosine phosphatase receptor type Z, polypeptide 1): Ptprz1<tm1Schl>/Ptprz1<tm1Schl> PMID:12355066
- Pdgfra (platelet derived growth factor receptor, alpha polypeptide): Pdgfra<tm5Sor>/Pdgfra<tm11(EGFP)Sor> PMID:11782318; Pdgfra<tm6Sor>/Pdgfra<tm11(EGFP)Sor> PMID:11782318
- Aspa (aspartoacylase): Aspa<nur7>/Aspa<nur7> PMID:18987190
- Mag (myelin-associated glycoprotein): Mag<tm1Mtg>/Mag<tm1Mtg> PMID:9034827
- Gpr17 (G protein-coupled receptor 17): Gpr17<tm1Qrlu>/Gpr17<tm1Qrlu> PMID:19838178
- Zfp597 (zinc finger protein 597): Zfp597<tm1Hnawa>/Zfp597<+> PMID:19968752
- Gfap (glial fibrillary acidic protein): Gfap<tm1Ldtk>/Gfap<tm1Ldtk> PMID:8893019
- Nkx2-2 (NK2 homeobox 2): Nkx2-2<tm1Jlr>/Nkx2-2<tm1Jlr> PMID:11526078
- Nr1h2 (nuclear receptor subfamily 1, group H, member 2): Nr1h2<tm1.1Gstr>/Nr1h2<tm1.1Gstr> PMID:31371497
- Ermn (ermin, ERM-like protein): Ermn<tm1Bcgen>/Ermn<tm1Bcgen> PMID:32530539
- Ptprc (protein tyrosine phosphatase receptor type C): Ptprc<tm1Mak>/Ptprc<tm1Mak> PMID:15823427
- Il1b (interleukin 1 beta): Il1b<tm1Dch>/Il1b<tm1Dch> PMID:11549714
- Erbb2 (erb-b2 receptor tyrosine kinase 2): Erbb2<tm1Vrtn>/Erbb2<tm1Vrtn> PMID:11564761
- Kcnj10 (potassium inwardly-rectifying channel, subfamily J, member 10): Kcnj10<tm1Lst>/Kcnj10<tm1Lst> PMID:11466414
- Tenm4 (teneurin transmembrane protein 4): Tenm4<Tg(Col2a1-Hspg2)2Yoya>/Tenm4<Tg(Col2a1-Hspg2)2Yoya> PMID:22915103

Further genes annotated to more specific terms (23):
- Susd4 (sushi domain containing 4)
- Pten (phosphatase and tensin homolog)
- Eif2b5 (eukaryotic translation initiation factor 2B, subunit 5 epsilon)
- Klk6 (kallikrein related-peptidase 6)
- Prkab1 (protein kinase, AMP-activated, beta 1 non-catalytic subunit)
- Mgat5b (mannoside acetylglucosaminyltransferase 5, isoenzyme B)
- Akr1c14 (aldo-keto reductase family 1, member C14)
- Tert (telomerase reverse transcriptase)
- Wwox (WW domain-containing oxidoreductase)
- Hivep2 (human immunodeficiency virus type I enhancer binding protein 2)
- Map2k1 (mitogen-activated protein kinase kinase 1)
- Tnfrsf21 (tumor necrosis factor receptor superfamily, member 21)
- Nos2 (nitric oxide synthase 2, inducible)
- Htt (huntingtin)
- Zfp24 (zinc finger protein 24)
- Mmp12 (matrix metallopeptidase 12)
- Sox10 (SRY (sex determining region Y)-box 10)
- Rsph9 (radial spoke head 9 homolog (Chlamydomonas))
- Mmp9 (matrix metallopeptidase 9)
- Zfp365 (zinc finger protein 365)
- Gjc2 (gap junction protein, gamma 2)
- Nrg1 (neuregulin 1)
- Tubb4a (tubulin, beta 4A class IVA)
